Gene set: LLGL2
Species: Homo sapiens
Database: Enrichr library BioPlex 2017
Set type: proteins that physically interact with the named protein or belong to its complex
Resource: http://bioplex.hms.harvard.edu/

Genes (35):
ARK2N, BRWD3, C1QBP, CACTIN, CSNK2A1, DCAF1, DDA1, GSE1, GTPBP4, HMG20A, HMG20B, IFI30, KBTBD6, KBTBD7, NEK7, NKAP, NKTR, PARD6B, PARD6G, PPFIA1, PRKCI, PRKCZ, RAB30, RAD18, RCOR1,
RCOR3, THRAP3, TOPORS, TRIM26, UBE2A, UBE2O, UTP25, ZMYND8, ZNF592, ZNF687
